microRNA set: RSL24D1
Species: Homo sapiens
Database: miEAA, NPInter mature

microRNAs (40):
hsa-miR-125b-2-3p hsa-miR-126-3p hsa-miR-142-3p hsa-miR-22-3p hsa-miR-26b-3p hsa-miR-32-3p hsa-miR-361-3p hsa-miR-382-3p hsa-miR-4277 hsa-miR-4280 hsa-miR-496 hsa-miR-508-3p hsa-miR-513b-5p hsa-miR-515-3p hsa-miR-518d-3p hsa-miR-518e-3p hsa-miR-518f-3p hsa-miR-519a-3p hsa-miR-519b-3p hsa-miR-519c-3p hsa-miR-519e-3p hsa-miR-520c-3p hsa-miR-520g-3p hsa-miR-520h hsa-miR-522-3p
hsa-miR-523-3p hsa-miR-526a-5p hsa-miR-545-3p hsa-miR-548a-5p hsa-miR-548b-3p hsa-miR-548c-3p hsa-miR-548d-3p hsa-miR-548h-5p hsa-miR-548i hsa-miR-548j-5p hsa-miR-548w hsa-miR-559 hsa-miR-597-5p hsa-miR-630 hsa-miR-668-3p
